PRR23A
Homo sapiens, miEAA, miRTarBase mature

microRNAs (47):
hsa-miR-106a-3p, hsa-miR-122-5p, hsa-miR-1267, hsa-miR-1284, hsa-miR-1289, hsa-miR-1304-3p, hsa-miR-1307-3p, hsa-miR-130a-3p, hsa-miR-130b-3p, hsa-miR-143-3p, hsa-miR-183-5p, hsa-miR-190a-3p, hsa-miR-208a-5p, hsa-miR-208b-5p, hsa-miR-301a-3p, hsa-miR-301b-3p, hsa-miR-3135b, hsa-miR-3198, hsa-miR-3652, hsa-miR-3664-5p, hsa-miR-3666, hsa-miR-3668, hsa-miR-367-5p, hsa-miR-3924, hsa-miR-4294,
hsa-miR-4295, hsa-miR-4309, hsa-miR-4423-5p, hsa-miR-4430, hsa-miR-4534, hsa-miR-454-3p, hsa-miR-4638-5p, hsa-miR-4639-3p, hsa-miR-4708-5p, hsa-miR-4770, hsa-miR-5011-5p, hsa-miR-504-3p, hsa-miR-5197-5p, hsa-miR-5580-3p, hsa-miR-564, hsa-miR-6088, hsa-miR-6501-5p, hsa-miR-6514-5p, hsa-miR-6794-3p, hsa-miR-744-3p, hsa-miR-7852-3p, hsa-miR-8082
